Gene list: AHR
Species: Homo sapiens
Database: Enrichr library Transcription Factor PPIs
Set type: proteins that physically interact with the named protein or belong to its complex

Genes (42):
GTF2F2, SP1, CCNT1, ESR1, CUL4B, DAP3, TAF6, TAF4, AIP, BRCA1, MAF, ARNT2, NCOA1, AR, TAF7, NCOA7, FOXA1, RB1, PTGES3, HSP90AA1, STUB1, TBP, BMAL1, XPO1, NEDD8,
PRKCA, SMARCA4, RELB, EP300, RELA, GTF2F1, NCOR2, TAF9, NCOA2, CTNNB1, ARNT, SRC, NRIP1, DDB1, NR2F1, SUMO2, IVNS1ABP
